HERC6
Homo sapiens, miEAA, miRTarBase mature

microRNAs (3):
hsa-miR-16-5p hsa-miR-15a-5p hsa-miR-591
